# herniated diaphragm

Organism: Mus musculus (genes given as human orthologs)
Source: Harmonizome dataset MPO Gene-Phenotype Associations
Set type: phenotype
Association: gene-phenotype associations from phenotyping studies of knockout mice
Measurement: association by various assays depending on phenotype

Genes (22):
LRP1, KIF7, EFEMP2, HLX, MET, LOX, HOXB4, WT1, FUZ, WDR35, PBX1, KL, PDGFRA, FGF10, FGFRL1, SLIT3, GATA4, FBN1, FREM1, DNASE2, CHAT, SOX7

Link: http://www.informatics.jax.org/searches/Phat.cgi?id=MP:0003924
